# inositol-3,4,5,6-tetrakisphosphate 1-kinase activity

Organism: Mus musculus
Source: Gene Ontology annotations
Aspect: molecular function
Evidence codes: IBA biological aspect of ancestor; IEA electronic annotation; ISO sequence orthology; ISS sequence or structural similarity

Catalysis of the reaction: 1D-myo-inositol 3,4,5,6-tetrakisphosphate + ATP = 1D-myo-inositol 1,3,4,5,6-pentakisphosphate + ADP + H+.

Genes annotated directly (1):
- Itpk1 (inositol 1,3,4-triphosphate 5/6 kinase): enables, IEA; ISS; IBA; ISO

Identifier: GO:0047325
Synonyms: inositol 3,4,5,6-tetrakisphosphate 1-kinase activity
Parent terms: is a inositol tetrakisphosphate kinase activity
